Drugs and their targets in the Therapeutic Target Database (DSigDB)
Organism: Homo sapiens

CHEMBL105323: inhibitor of DHFR, PDF
CHEMBL1092451: inhibitor of DHFR, PDF
10-Deazaaminopterin: inhibitor of DHFR, PDF
CHEMBL174414: inhibitor of DHFR, PDF
CHEMBL6708: inhibitor of DHFR, PDF
Chlorproguanil: inhibitor of DHFR, PDF; drug s of DHFR, PDF
biopterin: inhibitor of DHFR, PDF
CHEMBL251427: inhibitor of DHFR, PDF
adenosine 2'-(dihydrogen phosphate) 5'-(trihydrogen diphosphate): inhibitor of DHFR, PDF
CHEMBL102303: inhibitor of DHFR, PDF
pyrimethamine: inhibitor of DHFR, PDF; drug s of DHFR, PDF
7H-Pyrrolo[3,2-f]quinazoline-1,3-diamine: inhibitor of DHFR, PDF
PDDF: inhibitor of DHFR, PDF, TYMS
Anilazine: inhibitor of DHODH
Oxycinchophen: inhibitor of DHODH
HR325: inhibitor of DHODH
Orotic acid (tms): inhibitor of DHODH
N-(4-bromo-2-methylphenyl)-2-naphthamide: inhibitor of DHODH
artemisinin: inhibitor of DHODH; drug s of DHODH
AGN-PC-046R2Q: inhibitor of DHODH
Salicylhydroxamic acid: inhibitor of DHODH
CHEMBL224182: inhibitor of DHODH
NSC665564: inhibitor of DHODH
ATOVAQUONE: inhibitor of DHODH; drug s of DHODH
Redoxal: inhibitor of DHODH
cyanohydroxybutenamide, 10: inhibitor of DHODH
N-(3,5-dichlorophenyl)-2-methyl-3-nitrobenzamide: inhibitor of DHODH
2-cyano-3-hydroxy-N-[4-(trifluoromethyl)phenyl]butanamide: inhibitor of DHODH
2-(2-naphthamido)benzoic acid: inhibitor of DHODH
cyanide: inhibitor of DHODH
Polyporic acid: inhibitor of DHODH
3,6,9,12,15-Pentaoxatricosan-1-ol: inhibitor of DHODH
N,N-Dimethyldecylamine oxide: inhibitor of DHODH
CHEMBL1088742: inhibitor of DHODH
Plumbagin: inhibitor of DHODH
2-[(biphenyl-4-ylcarbonyl)amino]benzoic acid: inhibitor of DHODH
GNF-PF-85: inhibitor of DHODH
Antimycin A: inhibitor of DHODH
BREQUINAR ANALOG: inhibitor of DHODH
Isoxazol: inhibitor of DHODH
